Organism: Homo sapiens
Source: Harmonizome dataset DepMap CRISPR Gene Dependency
Set type: cell line
Association: gene-cell line associations by sensitivity of cell line to gene knockdown
Measurement: relative cell proliferation

Genes (514):
CD274, SKIDA1, IL17F, MROH1, ITGAD, CCDC88A, KIAA0319L, SMAP1, ZNF214, CYB5R2, ECHDC1, TMEM177, GLYCTK, LSM1, FBXL7, TAS2R3, ENTREP1, MBL2, GPR156, RAG2, TACR2, RCAN1, TAFA3, CFAP95, CD80,
PJA1, SELENBP1, IGSF8, PUS10, CPNE6, TRPM3, STX1B, ABLIM3, MARCHF8, BLCAP, LIPJ, KIAA0513, OR8K1, CBLIF, SPOCD1, PRKCQ, MROH6, ANKAR, MCF2L2, S100A4, SOAT2, PBLD, PCDHA5, PLIN2, RPS6KL1,
DDI1, PRDM11, ASB12, GRK7, ZFYVE28, ARL4A, DOP1A, KCTD17, NOX1, COL12A1, PRRG2, CFD, CFAP45, SACK1C, S100A9, PTPRD, LRRC14B, SLC2A11, TEKT1, PDXDC1, SIGLEC1, PCSK1N, ANK1, NHEJ1, ZNF488,
ARF3, PYGL, SPRED3, PGM5, ACOD1, DAGLA, FBXO9, TAS2R60, LCP2, IKZF4, HGD, ATP6V0A4, DENND2A, TMEM252, SIRT3, C22orf15, ADGRL3, ZMPSTE24, ARHGAP25, TF, POGLUT1, SYT17, RADIL, KRT86, RAG1,
GUCY2D, FES, NXPH3, AASDH, VIL1, SLC22A17, TUBB2A, ASB13, POMGNT1, ZNF41, PTCH2, CSAD, TPPP3, ARGFX, FMO2, MRAS, BAG1, IMPG2, ZNF239, RAP1A, MADD, EEIG1, CAMK4, MEI4, MAG,
CRTAC1, SLC50A1, PDCD1LG2, CELF6, ATP6V1E2, RALGAPA1, DLG3, DYNLT4, FLYWCH2, CD248, CPA1, OR5P2, BPIFB2, AP3M2, SRSF4, DPP3, CHRNA2, NUDT5, CDH12, FAM3D, FHOD3, DNAJC14, RNASE11, HSD17B6, PTPN13,
ALOX5, C16orf46, FNDC5, OR13A1, IRF5, FAM135A, PHKG1, HIVEP3, EVA1B, LRRC49, SIPA1, MPDZ, CHRNB2, FAM193B, TEX15, MPZ, SSX7, MRGPRE, DGKZ, CHST10, PKP2, TMCO5A, EPHB3, STRN, SH2D2A,
TMEM217, OXCT1, SURF4, LRRC66, SUMO1, PPBP, HDAC7, MYL6B, MAP1LC3B2, DSE, PDK2, PPP1CC, TGFB1I1, CORO1A, DMRT3, BCL2L11, SLC16A12, KLK3, PROSER2, RIT1, RHBDL2, CDPF1, CD101, EIF4EBP1, DCUN1D4,
DLL3, DST, CHRNB4, MYO1D, LAPTM5, CFAP57, GXYLT2, CASTOR2, GJB4, KRTAP15-1, LRRC55, ZNF20, ZNF232, LY9, ZC3HAV1, PLPPR2, CA1, DOCK6, ZCCHC17, STX11, CRISP2, UBXN2B, SIM1, ZFYVE27, DCLK1,
FGFR1, SHC2, PRAP1, PKD2L1, PINX1, SLC2A4, SH3BP1, RAMP2, MIEF2, ATP2A1, SCUBE2, PLAC8L1, NELL2, DNMT3B, PCDH19, CCDC180, PRPH2, ZNF81, ASXL3, MYH15, GFRAL, ZNF425, CSMD2, LURAP1, DUOXA1,
ZNF679, MKRN3, LALBA, GJB6, ZNF10, AXL, KIF27, VAV1, SLC5A9, TGM3, CDV3, ARSI, BPI, NAALADL1, SHROOM3, HDC, GARIN1A, LBP, C17orf107, PCDH9, PCDHGA2, PDIA4, PCDHAC2, DRICH1, CCN6,
TNRC18, KANK4, ACCSL, C9orf43, SYT10, IFIT1B, SCGB2A1, ZNF215, NOTCH2, PRSS12, MTMR4, LRRC3B, AMMECR1, SLCO5A1, TMIGD3, PIP5K1B, PCDHB5, NUDT12, RASAL2, CCL17, ADCK5, IFI44L, ZNF652, STXBP6, SHD,
PDGFRA, CXXC5, FTMT, CCR3, CA4, AGO3, H1-1, IL36R, CLSTN1, MAPK15, ZYG11B, SLC25A20, REEP1, SLC35F1, TNNT2, PCDHGB3, LUC7L, LIPE, EOLA1, PDGFRB, CUX2, CCDC88B, BSDC1, RETNLB, MYO7B,
GZMH, MUSTN1, CPQ, PPIL6, ZFP30, MVB12B, ERF, DPEP3, KRABD2, OGDHL, GJC2, POR, SLAMF7, PHYH, APMAP, ZNF843, RIOX2, SMIM3, CDK5, SLC28A1, TXNDC12, NPR2, ACOT4, ZNF528, MEX3B,
ASIC1, METTL25B, C9orf72, DGCR2, DCAF4L1, GDA, NKIRAS2, CASP4, ZP3, PICK1, FOXO3, OSCP1, SNTA1, NOVA2, SIRPB1, DACH2, TNFAIP2, TAL2, LTB4R, LMTK1, CRABP2, TPD52L3, LMF1, CAPN11, TMEM79,
CYP2S1, SLK, OR10K2, ACSM3, STAT6, LINGO2, SCRIB, MGAT4A, TSPAN18, RBPJL, ZNF684, PHC2, HOMEZ, OR10J5, ZNF12, ZFHX2, BSND, PROZ, FREM1, TMEM181, KRT27, RGN, ARHGEF40, TRIM22, PDZD7,
FOXO3B, PLEKHG1, PCNP, MRGPRX1, FAM220A, ZMYND10, NQO1, TMED9, PRELP, NEUROD2, SPR, EMID1, CCR5, CARF, CKLF, GCFC2, STYK1, PALD1, RUSF1, HCN2, ZNF322, TMEM87A, CLIC4, CYB561D1, P2RX1,
RHPN1, MAVS, LCE3C, MMP2, ALDH2, B3GAT3, BAHD1, INSL3, ZFAND6, SLC35G3, SPATA31F1, FUT1, NPTX1, SLC29A2, MSX1, EXT2, SCN5A, C9orf85, NECTIN4, MB, ZNF777, FAM162B, FRG2C, LRRC19, PCK2,
CAMK2A, DNAI3, SPAG6, EXTL3, ZNF169, RAB42, NSD2, CABLES1, TIAM2, OR4D1, APBB2, LDAF1, CD44, MYBPC2, PARP4, GSDMD, CHAT, NLRC5, SHROOM2, CD59, AGO4, PCDHGA7, ARR3, ITM2C, PGC,
CHST13, C19orf12, KIF3B, ZNF479, KRTAP13-4, CPNE4, F11R, RTN2, MUC6, JUN, HAO2, TARBP2, AMBN, LMNA, IFT122, AGAP2, TSACC, UGT3A2, MAPK13, HSF4, TLE6, CYP17A1, PPY, GSG1L, ADGRF3,
KBTBD12, OR6C3, CA7, SOST, N4BP2L1, PRADC1, S100A12, RAB11FIP4, PSTPIP2, JPH2, MRM1, TTLL9, ATP8B2, CFAP144

Gene list: MERO48A
Pleural Mesothelioma, Biphasic Type cell line (Cancer Dependency Map)
Link: https://depmap.org/portal/cell_line/ACH-001558
